Organism: Homo sapiens
Source: miEAA, GO Annotations indirect mature

microRNAs (3):
- hsa-miR-192-5p
- hsa-miR-215-5p
- hsa-miR-503-5p

microRNA set: trypsinogen activation (GO:0032023)
